microRNA set: CCL15
Species: Homo sapiens
Database: miEAA, miRTarBase mature

microRNAs (1):
- hsa-miR-335-5p
